# HMBOX1 (homeobox containing 1)

Organism: Homo sapiens
Source: ChEA3 tissue library, circulatory
Content: genes co-expressed with the factor in samples of this tissue

Co-expressed genes (300):
ZNF445, KMT2C, ATAD2B, LRCH3, AGO3, BAZ2B, SMG1P3, ZBTB44, EFCAB13, OLA1P3, AC008072.1, DGKH, SMG1, APOL4, RP11-203I2.2, PHIP, LRIG2, AAK1, TIGD1, ELF2, ZNF791, ARID2, DELEC1, B4GALNT2, ZNF814,
NR2C2, CCDC125, AC024560.3, CTD-2554C21.2, RP11-453N18.1, SHPRH, RP11-646I6.3, CFL1P1, CYB5R5, UBN2, ADGB, NFAT5, RP11-9J18.1, ERVW-1, AKR1B15, FNTA, KIAA2012, MYORG, KCNJ13, IGFL4, DYRK1A, UNC80, ZNF347, STARD9, RP11-484L7.2,
PIKFYVE, RP3-449O17.1, KALRN, ZNF141, RP11-308D16.2, POU2F1, ZFP14, PCDHA4, GOLGA2P5, KLRD1, ZNF562, CFLAR, C4BPB, HELB, NIPBL, HAPSTR1, RASEF, PCCA, FAM47E, ARID1B, ZNF264, HIPK3, ZNF506, MTO1, STK33,
TTC34, CCDC30, AP3B2, ZMYM2, LHFPL5, EPPIN, MBD5, SPDYE16, NPIPB4, NXNL2, CYB5R4, NPIPB9, NUFIP2, ACSM2A, FGF13, LPP, SERPINA10, USP49, EFCAB5, KANSL1L, INTS6, AC073333.1, ZNF708, SPATA6L, C2CD3,
TAS2R64P, BRWD1, LRRTM2, DPY19L2P2, ZNF154, PFN1P2, GALR1, RDH16, VPS13C, HSPE1P13, AL023806.1, SCAF11, LINC02898, ZNF670-ZNF695, ZBTB37, CDKL5, SMAD2, ZNF75D, GADL1, AC092881.1, ZNF431, ZNF782, VNN3P, RP11-124L9.2, KDM7A,
CRLF3, RP11-274B21.1, CAPS2, GPATCH2L, DMTF1, ZNF292, REV3L, PCNX1, ASB4, FAM135A, ZNF529, CRYBG3, TET2, C4orf36, ZNF37A, USP34, SZT2, NPAP1, TAOK1, ZNF8, DYNAP, TPH2, OPHN1, SNX13, TRAPPC3L,
SPDYE5, GLB1L3, BPTF, TMEM14EP, ZNRF2, TTBK2, SBF2, MKLN1, INO80D, ZNF233, EYS, ZNF808, USF3, VPS13D, RP11-188C12.2, CHP2, TTC7B, SLC60A2, POU5F2, CNKSR3, POLR1HASP, AACSP1, RP11-33B1.1, TUT4, SYNE2,
ANKLE1, TMC2, MPV17L, KIAA0825, MTRFR, ZNF283, KLF8, RP11-277I20.2, MAK, ZNF440, CEP350, RP11-157K17.5, RP11-153M7.3, RGSL1, TEX9, ZNF638, HELZ, AL136097.1, ZBTB25, ZNF587, PROX1, ZNF280D, PTAR1, WNK1, USP37,
DDHD1, POC1B, RP11-99A14.1, SMG1P1, MED13, ZNF546, C12orf76, PLEKHA1, ZNF555, N4BP2L2, CCDC83, CLMN, PDE7A, XRN1, PPP5D1P, PHC3, DDX17, ARL17A, CTD-2311M21.2, SLC6A20, ATP10B, SCART1, ZC3H11A, DISC1, ZC3H11D,
RP11-2H8.4, LRRC37B, MAGI2, RPAP2, KRT18P57, PANK3, HOOK3, GPR18, WASH5P, HLA-L, NPIPB5, PGBD2, ANKRD10, LIMD1, ZNF678, ODF2L, RP11-226E21.4, BMS1P1, ZFYVE16, RP11-455G16.1, C8orf34, NCOR1, FAM135B, CPLANE1, AP000769.1,
CHD9, PARP15, RP11-420A21.1, QKI, PRDM5, UTS2B, SMAD4, GOLGA2P11, WTIP, SEMA6A, BLOC1S6, FAR2P2, CREBZF, NOPCHAP1, ATXN7, RAD51D, NWD1, MUC20, RALGAPA1, RICTOR, POLR2J2, WHAMMP3, FAM241A, ADAM32, PEX26,
PDE6A, PHF20L1, NPAT, GAB3, RP11-124L9.1, MED28, SFMBT2, CYP46A1, AGO2, RPS6KA5, ZNF235, ASPA, ASH1L, KCNB1, CARINH, DDX50P1, RP11-252A24.2, NSD3, TRDMT1, ARGFXP2, ADH4, CCDC200, RORA, ZNF37BP, ARHGEF12
